Transcription factor: NPAS1 (neuronal PAS domain protein 1)
Species: Homo sapiens
Database: ChEA3 tissue library, adipose
Content: genes co-expressed with the factor in samples of this tissue

Co-expressed genes (300):
TPM2, FOXC2, C12orf75, BRSK1, PRRX2, MBOAT7, OXTR, PPME1, CLIC3, SMPD1, SLC16A3, FHL2, FNDC10, CKAP4, WDR1, PRAF2, PLOD1, CHPF2, DLX2, FBLIM1, SAMD11, ERCC2, PDLIM7, SLC35B2, MAGED1,
P3H3, SCARF2, VASN, APLP1, TNFRSF12A, COL1A1, POFUT2, TLCD3A, NRSN2, PRR15, LMO7, CHPF, HCN2, CERCAM, NGF, MGAT4B, MYDGF, ARSJ, TRPV4, DDAH1, P3H4, ADAMTS7, ACTG1, MARVELD1, TAGLN,
SERP2, TMED3, ACTN1, LOXL2, PFN2, FOXD1, GRIN2D, SLC35A2, PDLIM4, RTL8B, SLC39A13, TMED9, PIK3R2, FMN2, CCN2, NAT14, SEC61A1, RAB34, LRRC42, BAX, SERINC2, GLI2, CALU, PANX2, GREM1,
GPC1, CHST14, TGFB1, KRT7, PLOD3, IGFBP4, MAMSTR, SYDE1, CCNE1, LOXL1, ANXA2P1, ACAN, EFEMP2, PYCR1, FKBP10, GOT2, EXTL1, CBARP, FZD2, KIF3C, ULBP2, FOXL1, RP13-608F4.5, AJUBA, CNN2,
RHCE, PDLIM2, SLC2A1, DOK4, PRSS23, CPLANE2, ZYX, ARSB, CANT1, NCDN, P4HB, TOR1A, FKRP, RELL2, PHLDA2, APCDD1L, COMT, C9orf50, TOMM34, MARCHF4, P3H1, PLEKHN1, KRT33B, LRRC73, MGARP,
JPT1, KLF16, TIMP1, B3GNT9, CHAC1, EMP3, COL1A2, ACTB, SHISA4, TFG, LRP10, NIBAN2, ANKRD34A, NOMO1, PFKP, KCTD5, EVA1A, UBE2S, GPSM1, FLNC, CARM1, SSR4P1, S100A3, ENTREP3, TAFA5,
AC234582.2, QSOX1, SLC39A7, RAI14, PVR, CREB3L1, KCTD17, CHID1, C11orf24, DKK3, CFAP184, CTPS1, TGFB1I1, SLC6A9, SCUBE3, SRM, TRIM62, GPX8, PLIN3, TCEAL3, SOX12, GALNT2, NPW, TEAD3, ARMCX2,
RAB11FIP5, TMEM240, NAB2, ARID3C, KAZALD1, RAVER1, SDF4, SIGMAR1, ERBB2, NCS1, XXYLT1, POGLUT2, TBC1D2, WNK4, HM13, HSPB1P2, REXO2, ITGBL1, MYPOP, EXT1, CALD1, TAX1BP3, SNX25, BAMBI, TES,
ELK1, NT5DC2, CTXN1, MAN1B1, UBE2Z, RGS4, FKBP1B, ACTA2, LOX, MPZL1, PRPS1, MUC1, YIF1B, DLL3, SERPINH1, TSPAN17, PAK4, NSMF, TTYH3, CLSTN1, SH3BP4, TAF6, F2R, EMILIN1, SEC13,
GARS1, MICAL2, DDOST, DAPK3, ACOT7, SYNDIG1, BASP1, IFNWP19, VARS1, KRTAP2-3, MNMIP1, ITGA5, MANF, TMEM59L, FIBCD1, SEC24D, TRIM46, NTMT1, NACC1, APBA2, TMEM115, ARF4, RP11-501C14.7, ZNF628, RAD51,
ADAT3, DAP, CENPS, ARHGAP23, BCAR1, ITGA11, CCDC74B, IGF2BP1, SLC1A5, BGN, ADRA1D, MARS1, PIP5K1C, TRAF4, HIF1A, ARL4D, LLGL1, TENT5B, SH3BP5L, EDIL3, ZNF408, SPEG, PODNL1, OSTC, TPBG,
FHL3, MEIS3, LOXL3, PNMA2, GPX7, OXCT2, GALNT10, MTX1LP, LRRC59, GPR176, PDIA5, SLC45A1, HK1, TPM4, SSTR1, KRT18P28, PPP6R1, LMAN2, TRH, NUDT11, MRC2, VKORC1, SLC4A2, AP2S1, SUSD2
